Disease: Common arterial trunk
Species: Homo sapiens
Database: Orphanet rare diseases and associated genes
Description: A rare congenital cardiac malformation characterized by a single arterial trunk arising from the heart, giving origin sequentially to the coronary arteries, one or more pulmonary arteries, and the systemic arterial circulation. Two forms exist: common arterial trunk (CAT) with aortic dominance (unobstructed aortic arch) and one or both pulmonary arteries originating from the trunk, and CAT with pulmonary dominance and interrupted aortic arch or coarctation.
Identifier: ORPHA:3384
Parent terms: is a Conotruncal heart malformations; is a Genetic cardiac malformation
Child terms with annotated genes: Common arterial trunk with aortic dominance (2); Common arterial trunk with pulmonary dominance and interrupted aortic arch (3)

Associated genes (1):
- PLXND1 (plexin D1): disease-causing germline mutation(s), PMID:24254849

Further genes annotated to more specific terms (3):
GATA6 NKX2-6 TBX1
